Organism: Xenopus tropicalis
Source: Alliance of Genome Resources disease annotations
Evidence codes: IEA electronic annotation

Associated genes (1):
- fbxl4 (F-box and leucine-rich repeat protein 4): implicated via orthology, IEA based on FBXL4 (Hsa), fbxl4 (Dre)

Disease: mitochondrial DNA depletion syndrome 13
A mitochondrial DNA depletion syndrome that is characterized by early infantile onset of encephalopathy, hypotonia, lactic acidosis, and severe global developmental delay, and has material basis in autosomal recessive inheritance of homozygous mutation in the F-box and leucine-rich repeat protein 4 gene on chromosome 6q16.
Identifier: DOID:0080131
Synonyms: FBXL4 deficiency; FBXL4-related condition; FBXL4-related encephalomyopathic mitochondrial DNA depletion syndrome; mitochondrial DNA depletion syndrome 13 (encephalomyopathic type); MTDPS13
Parent terms: is a autosomal recessive disease; is a mitochondrial DNA depletion syndrome; is a mitochondrial encephalomyopathy
